monoatomic anion transmembrane transport (GO:0098656)
Mus musculus, miEAA, GO Annotations indirect mature

microRNAs (50):
mmu-miR-466h-5p, mmu-miR-335-3p, mmu-miR-1306-5p, mmu-miR-876-3p, mmu-miR-466l-3p, mmu-miR-5110, mmu-miR-199a-3p, mmu-miR-466m-3p, mmu-miR-471-3p, mmu-miR-1264-3p, mmu-miR-297a-5p, mmu-miR-467g, mmu-miR-139-5p, mmu-miR-466d-5p, mmu-miR-466a-3p, mmu-miR-466i-5p, mmu-miR-694, mmu-miR-129-5p, mmu-miR-297b-5p, mmu-miR-488-3p, mmu-miR-181a-5p, mmu-miR-466l-5p, mmu-miR-5125, mmu-miR-1188-5p, mmu-miR-3110-5p,
mmu-miR-466d-3p, mmu-miR-297c-5p, mmu-miR-669j, mmu-miR-466o-3p, mmu-miR-3470a, mmu-miR-350-3p, mmu-miR-466k, mmu-miR-199b-3p, mmu-miR-466j, mmu-miR-140-5p, mmu-miR-1964-5p, mmu-miR-713, mmu-miR-448-3p, mmu-miR-301b-3p, mmu-miR-3100-3p, mmu-miR-7b-5p, mmu-miR-297b-3p, mmu-miR-669i, mmu-miR-466e-3p, mmu-miR-542-3p, mmu-miR-186-5p, mmu-miR-669m-5p, mmu-miR-377-3p, mmu-miR-466n-5p, mmu-miR-466m-5p
